Set: Congenital Neutropenia
Species: Homo sapiens
Database: Harmonizome dataset DisGeNET Gene-Disease Associations
Description: A form of neutropenia with congenital onset. (Human Phenotype Ontology, HP_0005549)
Link: https://www.disgenet.org/browser/0/1/0/C0340970
Set type: disease
Association: gene-disease associations curated from genetic association studies
Measurement: genetic association by data aggregation from genome-wide association and other genetic association studies

Genes (66):
AK2, AKT1, ARHGDIA, ARHGDIB, ATP2A2, BCL2, CAMP, CD33, CD34, CD40LG, CDK2AP2, CDKN2A, CEBPB, CHD2, CLPB, CSF1R, CSF2, CSF3, CSF3R, CTNNB1, CXCR2, CXCR4, DECR1, ELANE, G6PC1,
G6PC3, GATA2, GFI1, HAX1, HCLS1, HOXB8, HUWE1, IL1A, IL1B, IL3, JAGN1, KAT6A, KIT, LAMTOR2, LCN2, LEF1, LTF, NAMPT, NR0B2, PTPN11, PTPN6, RAC2, RPP14, RPS19, RUNX1,
RUNX1T1, S100A9, SCN1A, SF3B6, SLC37A4, SLPI, SRI, STAT5A, STAT5B, SUB1, TCIRG1, TP53, VPS13B, VPS45, WAS, WNT3A
